Organism: Homo sapiens
Source: singleCellBase
Tissue: Multiple tissues

Markers, PMID 32903321 (1):
- UMOD (uromodulin)

Markers, PMID 32903321 (1):
DUSP9

Cell type: Distal tubule cells, Multiple tissues
Subtypes: Convoluted tubule cells
Papers: Localization of Cell Receptor-Related Genes of SARS-CoV-2 in the Kidney through Single-Cell Transcriptome Analysis
